GO term: elongin complex
Species: Saccharomyces cerevisiae S288C
Database: Gene Ontology annotations
Description: A transcription elongation factor complex that suppresses RNA polymerase II pausing, and may act by promoting proper alignment of the 3'-end of nascent transcripts with the polymerase catalytic site. Consists of a transcriptionally active Elongin A subunit (about 100 kDa) and two smaller Elongin B (about 18 kDa) and Elongin C (about 15 kDa) subunits.
Identifier: GO:0070449
Synonyms: elongin (SIII) complex; transcription elongation factor SIII complex; transcription factor B (SIII) complex
Parent terms: is a transcription elongation factor complex
Aspect: cellular component
Evidence codes: IBA biological aspect of ancestor; IEA electronic annotation; IPI physical interaction

Genes annotated directly (2):
- ELA1 (elongin A): part of, IPI with ELC1 PMID:10430890; IPI with ELC1 PMID:10753924; IEA
- ELC1 (elongin C): part of, IPI with ELA1 PMID:10430890; IPI with ELA1 PMID:10753924; IBA
